Gene list: SYNDROME
Species: Homo sapiens
Database: Enrichr library Jensen DISEASES Experimental 2025
Set type: genes associated with a disease
Resource: http://diseases.jensenlab.org/

Genes (476):
TMEM18 KRT8 NT5C1A FXR2 NSD3 TEX15 RAB11B ILRUN FGFR4 BTBD10 HECTD4 ATP6V1G2 KMT2A SLC5A11 KLF14 HNRNPM PIK3R5 IFT46 RAB1A ARL2 SPI1 WRN STX8 TDRD15 FADS3
AQP2 FGF10 CDK2 KAT5 TP63 HERPUD1 FNDC4 MPP2 GAD1 POLR2A GORASP1 NOS3 LCAT RAB3IL1 WDR76 GOSR2 MLXIPL CRTAC1 C1orf74 MYL7 TRAFD1 SUPT7L PACSIN3 NUDCD3 FAIM2
APOC1 VPS37D NPBWR2 IFT172 ZC3H4 TBL2 IKZF4 SPDEF APOA1 HMGA1 NAALADL1 SLC12A3 HLA-DRB5 SOX15 NTAN1 PRKN FANCC LEKR1 G6PC2 ARAP2 FIMP1 TMEM160 R3HCC1L FGFR1 ZBTB4
MC4R C9orf85 SYT14 CFAP97D1 FZD9 CCDC18 WNT9B DDB2 PGS1 CBLC CATSPERH GALNT2 RAPSN NOG USP1 ARHGAP35 PSMB10 RPH3A ZNF346 CERS2 CMSS1 FEN1 TMEM25 GNGT2 CD320
RPL41 R3HDML ANKDD1B DR1 C1QTNF4 ZC3H10 PHOSPHO1 NLRC5 BANK1 WDR48 CSRNP1 PPY CD300LG DGKA ITPKA DCLK2 TTC36 STX1A APOA5 RMC1 RPL6 POLK SMIM29 SOX18 MAP3K1
CYB5B APOA4 ZFPL1 FAABTP EPHA3 YKT6 HCAR3 APOB C9orf57 TMBIM6 KRTCAP3 DRG1 INO80E GADD45G SAT2 ALDOA RELB P3H2 SOST RPRML PRR14L PTPN11 BCAM LPL EIF4A1
PCCB CEP68 ABCA4 CLK3 SIK3 NFAT5 MPP3 FADS2 WNT3 MAPKAPK5 VAX1 MLLT10 CETP MLX KCNK18 EDC4 MACF1 SLC35G6 SETDB1 SHBG PACSIN1 SLC4A2 ALDH1A2 FADS1 TMEM219
NTN1 NPAS1 DUSP3 TMEM258 ARID3B AOC1 PPP4C FNBP1L TLCD3B SLC1A4 KANK4 PDIA3 THAP2 UTP25 SERINC4 BMP8A LTK NAA25 CENPT TAS1R2 MARCHF2 TSGA13 RPS26 BUD23 UBE4A
SLC39A13 ERP29 SAE1 RIOK3 DCAF4L2 SLC4A1AP LIPC SUOX ASIC3 FAU TTPAL PTPMT1 ZFP36L2 NDUFA7 DENR EIF4B LETM2 PGBD5 DOCK7 RAB5B ASPHD1 NIPSNAP3B RNF146 HNF4A DLK1
COASY FILIP1L HLA-DRB1 HLA-B INTS10 TUBG1 HPCAL4 APOC2 RELA FAT3 KRT18 ESYT1 LTBP3 PABPC4 HSD17B1 TSNAXIP1 PMEL PSMC3IP TMEM116 RTF1 MFAP1 SYVN1 CATSPER2 CBLN2 SLC39A8
SIPA1 GRM4 ADCY9 BDNF DNAJC30 MADD TUBG2 TAOK2 LPA CFAP36 NRBP1 KCNK7 PSKH1 UIMC1 CTRL PPP4R3B MTCH2 NSD1 NUDT3 KBTBD4 MYRF GRB14 TANC2 SEZ6L2 SKIDA1
NCKAP5L SOCS3 MAJIN COPG2 SEMA7A PDXDC1 POLD2 RPGRIP1L ATP5MG ARID1A SNX15 CELF1 AGMO PAX7 FAM89B ERICH2 RAD54B SP5 MYT1 PPP2R3A BEGAIN PCNX3 MPDU1 EHBP1L1 GRM5
LRRC37A2 HIRIP3 ALDH2 NFKBIL1 DTHD1 ARHGAP29 SCYL1 POC5 CBX3 NR1H3 TYRO3 CTXND2 FRMD6 SERINC3 PSMC3 FAM180B SHTN1 CUX2 COBLL1 HEYL CMIP ZNHIT2 ARNT VIRMA SLC12A4
MYBPC3 ABCB8 APOC4 SEC16B ATP6V0A1 APOC3 MTNR1B CKMT1A RASSF10 ZNF512 BAZ1B TP53 LIPG TNF TOMM40 IRF6 PNPT1 JMJD1C TRAF3IP3 ZNRD2 GCK SNX10 RPAP1 PIGV ZPR1
PPM1G ABI3 KCNH2 TM7SF2 CTSK RNASEH2C LTA HLA-DQA1 IRF2 ZNF652 DOC2A MAFB GPN1 TTC21A PRPF6 AEBP1 MSX1 C20orf204 NECTIN2 NRN1L CLPTM1 CYP11A1 SFI1 HSD11B1 ENO4
RANBP10 RRN3 TCEA2 BUD13 THADA ABCB11 DPEP3 TAF1B MICB THAP11 SLC18A1 PURG ATP1B2 PISD KCTD13 TNFSF13 AQP9 CDK5 TYR NYAP2 ANKRD29 APOE SAC3D1 TRPS1 C17orf67
GCKR CCDC121 RAB21 SEMA4D KANK3 MSL2 BCL7B AGPAT4 ERBB3 HYPK AFF1 MAP3K11 TRIB1 ABCA1 VPS51 UBL7 GDA TNRC6A RSPO3 NOSTRIN RASSF9 POLR1C ANGPTL4 BATF2 RGS19
CCDC62 PA2G4 HCAR2 ATG9B CDCA5 SERF2 DEPDC5 SENP3 SPRY2 LTB SPC25 ELL3 GOLGA7B DNAH17 CREBBP ZFC3H1 TNS2 CCNL1 ARFGAP2 BPTF NUTF2 NAGLU MCCD1 SCN11A PTCH1
RETREG3 FSBP CCDC63 PLG KLHL8 DDX39B KNTC1 RPS28 HCAR1 MYL2 ARCN1 HLA-C DAGLA MGA EDC3 MRPL49 BCDIN3D ACAD10 DGKB NDUFS3 LKAAEAR1 NPC1 FTO CAMK2B CD68
TNFSF12
